Phenotype: oily skin
Species: Mus musculus
Database: Mouse Genome Informatics, Mammalian Phenotype annotations of single-gene genotypes
Description: skin secreting an unusually high amount of oil, resulting in a glossy, shiny appearance
Identifier: MP:0001197
Synonyms: greasy skin
Parent terms: is a shiny skin

Genes whose perturbation gives this phenotype (2):
- Hsd3b7 (hydroxy-delta-5-steroid dehydrogenase, 3 beta- and steroid delta-isomerase 7): Hsd3b7<tm1Rus>/Hsd3b7<tm1Rus> PMID:17601774
- Cyp7a1 (cytochrome P450, family 7, subfamily a, polypeptide 1): Cyp7a1<tm1Rus>/Cyp7a1<tm1Rus> PMID:8663429
